# LINC00608

Organism: Homo sapiens
Source: Enrichr library lncHUB lncRNA Co-Expression
Set type: genes whose expression correlates most with the named gene across public RNA-seq samples
Resource: https://amp.pharm.mssm.edu/lnchub/

Genes (100):
- TSSK1B (testis specific serine kinase 1B)
- BPIFA3 (BPI fold containing family A member 3)
- SPATA31F1 (SPATA31 subfamily F member 1)
- OR6K6 (olfactory receptor family 6 subfamily K member 6)
- AKAP4 (A-kinase anchoring protein 4)
- EPPIN-WFDC6 (EPPIN-WFDC6 readthrough)
- TEX51 (testis expressed 51)
- PRKACG (protein kinase cAMP-activated catalytic subunit gamma)
- FEV (FEV transcription factor, ETS family member)
- TEX38 (testis expressed 38)
- SUN5 (Sad1 and UNC84 domain containing 5)
- POM121L12 (POM121 transmembrane nucleoporin like 12)
- TSPAN16 (tetraspanin 16)
- FAM24A (family with sequence similarity 24 member A)
- PRM3 (protamine 3)
- KRT9 (keratin 9)
- GK2 (glycerol kinase 2)
- CMTM2 (CKLF like MARVEL transmembrane domain containing 2)
- ZPBP (zona pellucida binding protein)
- ZNRF4 (zinc and ring finger 4)
- C20orf173 (chromosome 20 open reading frame 173)
- SLC25A31 (solute carrier family 25 member 31)
- PRM1 (protamine 1)
- CIMIP4 (ciliary microtubule inner protein 4)
- LYZL6 (lysozyme like 6)
- GARIN3 (golgi associated RAB2 interactor family member 3)
- SPACA7 (sperm acrosome associated 7)
- NEUROG1 (neurogenin 1)
- ACSBG2 (acyl-CoA synthetase bubblegum family member 2)
- ACTL9 (actin like 9)
- DKKL1 (dickkopf like acrosomal protein 1)
- PPP3R2 (protein phosphatase 3 regulatory subunit B, beta)
- TSACC (TSSK6 activating cochaperone)
- FAM236A (family with sequence similarity 236 member A)
- ACTL7A (actin like 7A)
- CYLC2 (cylicin 2)
- ACTL7B (actin like 7B)
- C10orf53 (chromosome 10 open reading frame 53)
- OOSP2 (oocyte secreted protein 2)
- SEPTIN12 (septin 12)
- RNF151 (ring finger protein 151)
- IQCF3 (IQ motif containing F3)
- SPEM2 (SPEM family member 2)
- SHCBP1L (SHC binding and spindle associated 1 like)
- FSCB (fibrous sheath CABYR binding protein)
- CCDC54 (coiled-coil domain containing 54)
- TPD52L3 (TPD52 like 3)
- BOD1L2 (biorientation of chromosomes in cell division 1 like 2)
- TMCO2 (transmembrane and coiled-coil domains 2)
- KIF2B (kinesin family member 2B)
- TEX53 (testis expressed 53)
- SPATA19 (spermatogenesis associated 19)
- SPEM1 (spermatid maturation 1)
- PHF7 (PHD finger protein 7)
- SMCP (sperm mitochondria associated cysteine rich protein)
- IQCF2 (IQ motif containing F2)
- CETN1 (centrin 1)
- PAPOLB (poly(A) polymerase beta)
- ADAM30 (ADAM metallopeptidase domain 30)
- CYLC1 (cylicin 1)
- UBQLN3 (ubiquilin 3)
- ADAD1 (adenosine deaminase domain containing 1)
- OR52A1 (olfactory receptor family 52 subfamily A member 1)
- TKTL2 (transketolase like 2)
- TNP2 (transition protein 2)
- C1orf185 (chromosome 1 open reading frame 185)
- FAM47B (family with sequence similarity 47 member B)
- EPPIN (epididymal peptidase inhibitor)
- SAXO1 (stabilizer of axonemal microtubules 1)
- C16orf82 (chromosome 16 open reading frame 82)
- PRM2 (protamine 2)
- IRGC (immunity related GTPase cinema)
- ODF1 (outer dense fiber of sperm tails 1)
- ANKRD7 (ankyrin repeat domain 7)
- C16orf78 (chromosome 16 open reading frame 78)
- SPATA16 (spermatogenesis associated 16)
- C10orf62 (chromosome 10 open reading frame 62)
- SSMEM1 (serine rich single-pass membrane protein 1)
- CATSPERZ (catsper channel auxiliary subunit zeta)
- PDHA2 (pyruvate dehydrogenase E1 subunit alpha 2)
- SPPL2C (signal peptide peptidase like 2C)
- H1-7 (H1.7 linker histone)
- CCDC70 (coiled-coil domain containing 70)
- CCT8L2 (chaperonin containing TCP1 subunit 8 like 2)
- HMGB4 (high mobility group box 4)
- C10orf120 (chromosome 10 open reading frame 120)
- CCDC42 (coiled-coil domain containing 42)
- LELP1 (late cornified envelope like proline rich 1)
- EIF4E1B (eukaryotic translation initiation factor 4E family member 1B)
- SPATA3 (spermatogenesis associated 3)
- PRR30 (proline rich 30)
- DNAJB8 (DnaJ heat shock protein family (Hsp40) member B8)
- TMCO5A (transmembrane and coiled-coil domains 5A)
- ACTRT2 (actin related protein T2)
- IQCF5 (IQ motif containing F5)
- TEX44 (testis expressed 44)
- SCP2D1 (SCP2 sterol binding domain containing 1)
- PGK2 (phosphoglycerate kinase 2)
- P3R3URF (PIK3R3 upstream open reading frame)
- CAPZA3 (capping actin protein of muscle Z-line subunit alpha 3)
